microRNA set: positive regulation of lipid metabolic process (GO:0045834)
Species: Mus musculus
Database: miEAA, GO Annotations indirect mature

microRNAs (14):
mmu-miR-10b-5p mmu-miR-5098 mmu-miR-706 mmu-miR-339-5p mmu-miR-292a-5p mmu-miR-181b-5p mmu-miR-690 mmu-miR-290a-5p mmu-miR-181d-5p mmu-miR-5108 mmu-miR-181c-5p mmu-miR-181a-5p mmu-miR-665-3p mmu-miR-10a-5p
